Organism: Mus musculus
Source: Mouse Genome Informatics, Mammalian Phenotype annotations of single-gene genotypes

Genes whose perturbation gives this phenotype (2):
- Clstn3 (calsyntenin 3): Clstn3<tm1b(EUCOMM)Hmgu>/Clstn3<tm1b(EUCOMM)Hmgu> PMID:32382066
- Zfp467 (zinc finger protein 467): Zfp467<tm1.1(KOMP)Vlcg>/Zfp467<tm1.1(KOMP)Vlcg> PMID:33359894

Phenotype: decreased bone marrow adipose tissue amount
decreased quantity of the bone marrow fat-storing cells/tissue
Identifier: MP:0031008
Synonyms: decreased bone marrow fat amount; reduced bone marrow adipose tissue amount; reduced bone marrow fat
Parent terms: is a abnormal bone marrow adipose tissue amount
